Organism: Homo sapiens
Source: Enrichr library Elsevier Pathway Collection
Set type: genes taking part in a curated pathway
Resource: http://www.transgene.ru/disease-pathways/

Genes (15):
- AMER1 (APC membrane recruitment protein 1)
- GSK3B (glycogen synthase kinase 3 beta)
- DVL1 (dishevelled segment polarity protein 1)
- TNFSF11 (TNF superfamily member 11)
- LRP5 (LDL receptor related protein 5)
- LRP6 (LDL receptor related protein 6)
- FRAT1 (FRAT regulator of Wnt signaling pathway 1)
- WNT3A (Wnt family member 3A)
- CTNNB1 (catenin beta 1)
- MYC (MYC proto-oncogene, bHLH transcription factor)
- E2F1 (E2F transcription factor 1)
- OSTM1 (osteoclastogenesis associated transmembrane protein 1)
- AXIN1 (axin 1)
- PORCN (porcupine O-acyltransferase)
- LEF1 (lymphoid enhancer binding factor 1)

Gene list: WNT Signaling Dysregulation in Osteoblast
